Organism: Homo sapiens
Source: Harmonizome dataset TISSUES Text-mining Tissue Protein Expression Evidence Scores
Set type: tissue
Association: protein-tissue associations from automated text-mining of biomedical literature
Measurement: association by text-mining

Genes (147):
CD34, CSF3, CSF2, HLA-C, IL3, THPO, CD19, CD38, NCAM1, CD33, CD4, FLT3, CR1, IL2, HLA-A, FXYD5, THY1, NAAA, CD52, PROM1, ITGB3, NUMBL, OSTC, IRF6, B2M,
ITGA4, TRMT61A, IFNA1, KRT19, IL11, VAPA, KITLG, PIGA, CXCL12, ITGA2B, MPL, FUT4, CD7, EPO, MYCN, CD5, TRIM37, HIPK3, IL6, CD79A, ITGA5, CD40LG, ALB, CSF3R, SELL,
IRX2-DT, MLF2, TPGS2, KIR3DL2, IL2RA, SPTA1, CXCR4, CR2, CCL3, CYCS, IGLV2-8, IGLV2-14, TFRC, TNF, ALPG, IL1B, IL4, UBQLN3, B4GALNT1, NKX6-2, ALPL, ALPP, ALK, PF4, ATG10,
ABL1, ASRGL1, XPR1, SLC5A7, CD44, AP1S1, CD99, BCR, CD37, ICAM1, CASP5, FN1, B3GAT1, NDUFS7, RHCE, CD81, VCAM1, ELAVL4, ABO, NDUFS4, CABIN1, MYH11, TH, NMT1, CD58,
BAZ2A, C11orf40, PSMA7, ITGAM, IDUA, RHD, DEK, LUZP4, CRP, KLRD1, ITGAL, CCND1, AFP, HBA1, THBD, IFNA2, NAALAD2, XK, HBA2, IGLV9-49, HLA-DPB1, TTC34, NADK, FLI1, SLC25A30,
CD22, SAMD11, GBA1, FER, CD69, GET4, RUNX1T1, FLT1, FLII, ERBB2, WT1, CD83, MS4A3, IL1A, SHMT2, ZBTB48, IGHA1, CD80, MUC1, EWSR1, MAGEA3, ABCB1

Gene list: peripheral blood stem cell
Stem cells found in the peripheral blood rather than the bone marrow; their numbers can be artificially increased by exposure to hematopoietic growth factors so that they can be extracted before myeloablative chemotherapy and later infused as an autologous bone marrow transplantation. (BRENDA Tissue and Enzyme Source Ontology, BTO_0002669)
